Gene set: PMC4324508 F1
Species: Homo sapiens
Database: Enrichr library PFOCR Pathways 2023
Study: PMC4324508
Set type: genes read from a pathway figure of a published paper
Resource: https://pfocr.wikipathways.org/

Genes (9):
ATR, BAX, FAS, HMGB1, IFNG, RB1, TLR4, TLR9, TNF
